# decreased circulating glucose level

Organism: Mus musculus
Source: Mouse Genome Informatics, Mammalian Phenotype annotations of single-gene genotypes

less than the normal concentration in the blood of this major monosaccharide of the body; it is an important energy source

Genes whose perturbation gives this phenotype (441):
- Atxn2: Atxn2<tm1.1Aub>/Atxn2<tm1.1Aub> PMID:18250099
- Cpb1: Cpb1<tm1.1(KOMP)Vlcg>/Cpb1<tm1.1(KOMP)Vlcg>
- Hsd11b1: Hsd11b1<tm1Yko>/Hsd11b1<tm1Yko> PMID:9405715
- Smg9 (SMG9 nonsense mediated mRNA decay factor): Smg9<em1(IMPC)J>/Smg9<+>
- Csnk2a2: Csnk2a2<em1(IMPC)Mbp>/Csnk2a2<em1(IMPC)Mbp>
- Nmur2: Nmur2<tm1Dgen>/Nmur2<tm1Dgen> PMID:19324999
- Lrp6: Lrp6<Gt(LST067)Byg>/Lrp6<+> PMID:22232553
- Npm3: Npm3<tm1.1(KOMP)Vlcg>/Npm3<tm1.1(KOMP)Vlcg>
- Mpp3: Mpp3<tm1b(EUCOMM)Wtsi>/Mpp3<tm1b(EUCOMM)Wtsi>
- Pomgnt1: Pomgnt1<tm1Lex>/Pomgnt1<tm1Lex>
- Tmem263: Tmem263<em1Gww>/Tmem263<em1Gww> PMID:38241182
- Snord116: Snord116<tm1.1Uta>/Snord116<+>
- Tnks: Tnks<em1(IMPC)Hmgu>/Tnks<em1(IMPC)Hmgu>
- Pck1: Pck1<tm1Rwh>/Pck1<tm1Rwh> PMID:16300682
- Mir378a: Mir378a<tm1.1Eno>/Mir378a<tm1.1Eno> PMID:22949648
- Lepr: Lepr<db>/Lepr<db> PMID:17268472; Lepr<tm1.1Chua>/Lepr<tm1.1Chua> PMID:15389315; Lepr<db>/Lepr<db> PMID:15309293
- Neurl2: Neurl2<tm1.1(KOMP)Vlcg>/Neurl2<tm1.1(KOMP)Vlcg>
- Pgam5 (phosphoglycerate mutase family member 5): Pgam5<tm1b(EUCOMM)Wtsi>/Pgam5<tm1b(EUCOMM)Wtsi>
- Rrm2b: Rrm2b<Gt(OST85254)Lex>/Rrm2b<Gt(OST85254)Lex> PMID:15723268
- Slc38a2: Slc38a2<tm1a(KOMP)Wtsi>/Slc38a2<+>
- Herc1: Herc1<em3(IMPC)Wtsi>/Herc1<em3(IMPC)Wtsi>
- Samd4: Samd4<m1Btlr>/Samd4<m1Btlr> PMID:24799716
- Zbtb43: Zbtb43<tm1b(KOMP)Mbp>/Zbtb43<+>; Zbtb43<tm1b(KOMP)Mbp>/Zbtb43<tm1b(KOMP)Mbp>
- Onecut1 (one cut domain, family member 1): Onecut1<tm1Flem>/Onecut1<tm1Flem> PMID:10825208
- Adad2: Adad2<em1(IMPC)J>/Adad2<em1(IMPC)J>
- Cd5l: Cd5l<tm1b(KOMP)Mbp>/Cd5l<tm1b(KOMP)Mbp>
- Ppp1r35 (protein phosphatase 1, regulatory subunit 35): Ppp1r35<tm1.1(KOMP)Vlcg>/Ppp1r35<+>
- G6pc1: G6pc1<tm1Jyc>/G6pc1<tm1Jyc> PMID:8640227
- Ghsr (growth hormone secretagogue receptor): Ghsr<tm1Lowl>/Ghsr<tm1Lowl> PMID:16322794
- Spns2: Spns2<tm1a(KOMP)Wtsi>/Spns2<tm1a(KOMP)Wtsi> PMID:24652767
- Acacb: Acacb<tm1Sjw>/Acacb<tm1Sjw> PMID:11283375
- Slc39a8: Slc39a8<tm1.1Brvo>/Slc39a8<tm1.1Brvo> PMID:35784893
- Wdr36: Wdr36<tm1.1(KOMP)Vlcg>/Wdr36<+>
- Mtx2: Mtx2<em1(IMPC)J>/Mtx2<+>
- Dhtkd1: Dhtkd1<tm1Zgwg>/Dhtkd1<tm1Zgwg> PMID:29661920
- Gatm: Gatm<tm1.1Isb>/Gatm<tm1.1Isb> PMID:23026748
- Phkb: Phkb<em1(IMPC)J>/Phkb<+> PMID:36077341
- Sik3: Sik3<tm1Htake>/Sik3<tm1Htake> PMID:22662228; Sik3<tm1a(EUCOMM)Hmgu>/Sik3<tm1a(EUCOMM)Hmgu>
- Snrpn: Snrpn<tm2Cbr>/Snrpn<+> PMID:9590284
- Kl: Kl<ecalc1>/Kl<ecalc1> PMID:25860694
- Mtf1: Mtf1<tm1b(KOMP)Wtsi>/Mtf1<+>
- Acap1: Acap1<tm1.1(KOMP)Vlcg>/Acap1<tm1.1(KOMP)Vlcg>
- Epm2aip1: Epm2aip1<Gt(BA0314)Wtsi>/Epm2aip1<Gt(BA0314)Wtsi> PMID:24142699
- Nsf: Nsf<tm1b(KOMP)Mbp>/Nsf<+>
- Scd1: Scd1<tm1Ntam>/Scd1<tm1Ntam> PMID:18054317
- Il2ra: Il2ra<tm1b(EUCOMM)Wtsi>/Il2ra<tm1b(EUCOMM)Wtsi>
- Rad21l (RAD21-like (S. pombe)): Rad21l<tm1b(KOMP)Wtsi>/Rad21l<tm1b(KOMP)Wtsi>
- Dusp4: Dusp4<tm1a(EUCOMM)Wtsi>/Dusp4<tm1a(EUCOMM)Wtsi>
- Zfp558: Zfp558<em1(IMPC)Mbp>/Zfp558<em1(IMPC)Mbp>
- Baz1b (bromodomain adjacent to zinc finger domain, 1B): Baz1b<tm2a(KOMP)Wtsi>/Baz1b<+>
- Arhgef10: Arhgef10<tm1.1(KOMP)Vlcg>/Arhgef10<tm1.1(KOMP)Vlcg>
- Del(7)Tyr<c-3H>: Del(7)Tyr<c-3H>/Del(7)Tyr<c-3H> PMID:4296364
- Pdzd2: Pdzd2<Gt(S3-7A1)Sor>/Pdzd2<Gt(S3-7A1)Sor> PMID:19932150; Pdzd2<Gt(S7-9G1)Sor>/Pdzd2<Gt(S7-9G1)Sor> PMID:19932150
- Got1: Got1<tm1b(EUCOMM)Hmgu>/Got1<+>
- Enc1: Enc1<tm1a(EUCOMM)Wtsi>/Enc1<tm1a(EUCOMM)Wtsi>
- Arrdc3: Arrdc3<Gt(CSE151)Byg>/Arrdc3<+> PMID:21982743; Arrdc3<Gt(CSE151)Byg>/Arrdc3<Gt(CSE151)Byg> PMID:21982743
- Tpo (thyroid peroxidase): Tpo<em1(IMPC)H>/Tpo<+>
- Trip10: Trip10<tm1Sejc>/Trip10<tm1Sejc> PMID:19920150
- Sirt6: Sirt6<tm1Fwa>/Sirt6<tm1Fwa> PMID:16439206; Sirt6<tm2.1Cxd>/Sirt6<tm2.1Cxd> PMID:20847051; Sirt6<tm2.2Cxd>/Sirt6<tm2.2Cxd> PMID:20847051
- Usp32: Usp32<em1(IMPC)Mhzh>/Usp32<+>
- Arhgap17: Arhgap17<tm1b(EUCOMM)Wtsi>/Arhgap17<tm1b(EUCOMM)Wtsi>
- Htr2c: Htr2c<tm1Knk>/Y PMID:19036977
- Dynll1: Dynll1<tm1(KOMP)Wtsi>/Dynll1<+>
- Sec23b: Sec23b<Gt(AD0407)Wtsi>/Sec23b<Gt(AD0407)Wtsi> PMID:22745161
- Lmna: Lmna<tm1Gbon>/Lmna<tm1Gbon> PMID:15548545; Lmna<tm1Stw>/Lmna<tm1Stw> PMID:11855819; Lmna<tm1.1Otin>/Lmna<+> PMID:22030750
- urehr1: urehr1/urehr1 PMID:17264314
- Hsf2: Hsf2<tm1b(KOMP)Wtsi>/Hsf2<tm1b(KOMP)Wtsi>
- Itga11 (integrin alpha 11): Itga11<em1(IMPC)H>/Itga11<em1(IMPC)H>
- Itch: Itch<tm1b(EUCOMM)Hmgu>/Itch<tm1b(EUCOMM)Hmgu>
- Gpr82 (G protein-coupled receptor 82): Gpr82<tm1Shbg>/Y PMID:22216272
- Fbxl19: Fbxl19<tm1b(EUCOMM)Wtsi>/Fbxl19<+>
- Sis: Sis<em1(IMPC)J>/Sis<em1(IMPC)J> PMID:34914943
- Dnaja4: Dnaja4<tm1b(KOMP)Wtsi>/Dnaja4<tm1b(KOMP)Wtsi>
- Klf15: Klf15<tm1Jain>/Klf15<tm1Jain> PMID:17403374
- Cxcl14: Cxcl14<tm1Tha>/Cxcl14<tm1Tha> PMID:17724031
- Mboat4: Mboat4<tm1Vlcg>/Mboat4<tm1Vlcg> PMID:20231469
- Glmp: Glmp<tm1Lex>/Glmp<tm1Lex>
- Mrpl51: Mrpl51<tm1.1(KOMP)Vlcg>/Mrpl51<+>
- Rint1: Rint1<tm1b(KOMP)Wtsi>/Rint1<+>
- Cdkal1: Cdkal1<Gt(6062)Tgen>/Cdkal1<Gt(6062)Tgen> PMID:23173044
- Rgp1: Rgp1<tm1.1(KOMP)Vlcg>/Rgp1<+>
- Prpf6: Prpf6<tm1.1(KOMP)Vlcg>/Prpf6<+>
- Ccdc120: Ccdc120<tm1.1(KOMP)Vlcg>/Y
- Sgf29: Sgf29<tm1a(EUCOMM)Hmgu>/Sgf29<+>
- Trap1 (TNF receptor-associated protein 1): Trap1<Gt(E150H04)Wrst>/Trap1<Gt(E150H04)Wrst> PMID:25088416
- Robo4: Robo4<tm1Kzh>/Robo4<tm1Kzh> PMID:30825241
- Hyal3 (hyaluronoglucosaminidase 3): Hyal3<tm1.1(KOMP)Vlcg>/Hyal3<tm1.1(KOMP)Vlcg>
- Ipp: Ipp<tm1.1(KOMP)Vlcg>/Ipp<tm1.1(KOMP)Vlcg>
- Dlk1: Dlk1<em1(IMPC)Wtsi>/Dlk1<em1(IMPC)Wtsi>
- Cidec: Cidec<tm1Maka>/Cidec<tm1Maka> PMID:18654663
- Chn1: Chn1<tm1.1(KOMP)Vlcg>/Chn1<tm1.1(KOMP)Vlcg>; Chn1<em1(IMPC)J>/Chn1<+>
- Inpp5k: Inpp5k<tm1Brd>/Inpp5k<+> PMID:18573875
- Dnajb3: Dnajb3<tm1.1(KOMP)Vlcg>/Dnajb3<tm1.1(KOMP)Vlcg>
- Brpf3: Brpf3<tm1a(EUCOMM)Wtsi>/Brpf3<+>
- Tox4: Tox4<tm1b(KOMP)Mbp>/Tox4<+>
- Nucks1: Nucks1<tm1b(EUCOMM)Hmgu>/Nucks1<tm1b(EUCOMM)Hmgu>
- Abca7: Abca7<tm2b(EUCOMM)Hmgu>/Abca7<tm2b(EUCOMM)Hmgu>
- Gnao1: Gnao1<tm3Lbi>/Gnao1<tm3Lbi> PMID:21220323
- Mier1: Mier1<tm1a(EUCOMM)Wtsi>/Mier1<tm1a(EUCOMM)Wtsi>
- Stx6: Stx6<em1(IMPC)H>/Stx6<em1(IMPC)H>
- Cyb561: Cyb561<tm1b(EUCOMM)Wtsi>/Cyb561<tm1b(EUCOMM)Wtsi>
- Acsm2: Acsm2<tm1.1(KOMP)Vlcg>/Acsm2<tm1.1(KOMP)Vlcg>
- Ttll6: Ttll6<tm1.1(KOMP)Vlcg>/Ttll6<tm1.1(KOMP)Vlcg>
- Cblif: Cblif<tm1a(KOMP)Wtsi>/Cblif<tm1a(KOMP)Wtsi> PMID:27329747
- Myorg (myogenesis regulating glycosidase (putative)): Myorg<tm1b(KOMP)Wtsi>/Myorg<tm1b(KOMP)Wtsi>
- Ptpn1: Ptpn1<tm1Bpk>/Ptpn1<tm1Bpk> PMID:10066179; Ptpn1<tm1Bbk>/Ptpn1<tm1Bbk> PMID:10891488; Ptpn1<tm1Bpk>/Ptpn1<+> PMID:10066179
- Fabp5: Fabp5<tm1Hota>/Fabp5<tm1Hota> PMID:12540600
- Hsd17b1: Hsd17b1<tm1.1(KOMP)Vlcg>/Hsd17b1<tm1.1(KOMP)Vlcg>
- Hadh: Hadh<tm1Csta>/Hadh<tm1Csta> PMID:20670938; Hadh<Gt(RRM279)Byg>/Hadh<Gt(RRM279)Byg> PMID:21990309
- Iqce: Iqce<tm1b(EUCOMM)Hmgu>/Iqce<tm1b(EUCOMM)Hmgu>
- Crbn (cereblon): Crbn<tm1Csp>/Crbn<tm1Csp> PMID:23349485
- Ghr: Ghr<tm1Jjk>/Ghr<tm1Jjk> PMID:16174655; Ghr<tm1Jjk>/Ghr<tm1Jjk> PMID:11395925; Ghr<tm1Jjk>/Ghr<tm1Jjk> PMID:15138153
- Ush1c: Ush1c<tm1a(KOMP)Wtsi>/Ush1c<tm1a(KOMP)Wtsi>
- Pold4 (polymerase (DNA-directed), delta 4): Pold4<em1(IMPC)J>/Pold4<em1(IMPC)J>
- Nqo1: Nqo1<tm1Akj>/Nqo1<tm1Akj> PMID:11309386
- Gstm6 (glutathione S-transferase, mu 6): Gstm6<tm1b(EUCOMM)Hmgu>/Gstm6<tm1b(EUCOMM)Hmgu>
- Asxl1: Asxl1<tm1a(EUCOMM)Wtsi>/Asxl1<+>
- Stim1: Stim1<tm3Ics>/Stim1<+> PMID:30576443
- Bcat2: Bcat2<tm1.2Clyn>/Bcat2<tm1.2Clyn> PMID:17767905
- Hpse2: Hpse2<Gt(OST411605)Lex>/Hpse2<Gt(OST411605)Lex> PMID:25510506
- Gpat3: Gpat3<tm1Reg>/Gpat3<tm1Reg> PMID:24714397
- Rnf115: Rnf115<em1(IMPC)H>/Rnf115<em1(IMPC)H>
- Pitpnc1: Pitpnc1<em1(IMPC)Kmpc>/Pitpnc1<em1(IMPC)Kmpc>
- Pdlim4: Pdlim4<em1(IMPC)Ics>/Pdlim4<em1(IMPC)Ics>
- Rap2b: Rap2b<tm1.1(KOMP)Vlcg>/Rap2b<tm1.1(KOMP)Vlcg>
- Atp8b1: Atp8b1<em1(IMPC)Tcp>/Atp8b1<em1(IMPC)Tcp>
- Zfand3: Zfand3<em1(IMPC)J>/Zfand3<em1(IMPC)J>
- Minar2: Minar2<tm1b(KOMP)Wtsi>/Minar2<tm1b(KOMP)Wtsi>
- Sh3tc2: Sh3tc2<tm1b(KOMP)Wtsi>/Sh3tc2<tm1b(KOMP)Wtsi>
- Fgf21: Fgf21<tm1.1Djm>/Fgf21<tm1.1Djm> PMID:19541642
- Klk14: Klk14<tm1.1(KOMP)Vlcg>/Klk14<tm1.1(KOMP)Vlcg>
- Tbr1: Tbr1<tm1.1(KOMP)Mbp>/Tbr1<+>
- Rpa1: Rpa1<tm1b(KOMP)Wtsi>/Rpa1<+>
- Abhd5 (abhydrolase domain containing 5): Abhd5<tm1.1Rze>/Abhd5<tm1.1Rze> PMID:20023287
- Baz2b: Baz2b<em1(IMPC)Wtsi>/Baz2b<em1(IMPC)Wtsi>
- Ces1d: Ces1d<tm1Reli>/Ces1d<tm1Reli> PMID:20197051
- Foxi2: Foxi2<tm1.1(KOMP)Vlcg>/Foxi2<tm1.1(KOMP)Vlcg>
- Col18a1: Col18a1<tm1.1(KOMP)Vlcg>/Col18a1<tm1.1(KOMP)Vlcg>
- Cdo1: Cdo1<tm1.1Mhst>/Cdo1<tm1.1Mhst> PMID:21693692
- Tspan18: Tspan18<tm1.1(KOMP)Vlcg>/Tspan18<tm1.1(KOMP)Vlcg>
- Fmo5: Fmo5<tm1Eshe>/Fmo5<tm1Eshe> PMID:26049045
- Lipn: Lipn<tm1.1(KOMP)Vlcg>/Lipn<tm1.1(KOMP)Vlcg>
- Slc12a1: Slc12a1<tm1Tkh>/Slc12a1<tm1Tkh> PMID:10779555; Slc12a1<urehr3>/Slc12a1<urehr3> PMID:17264314
- Gck: Gck<tm3Mgn>/Gck<tm3Mgn> PMID:17353190
- Eif2b5: Eif2b5<tm1a(EUCOMM)Wtsi>/Eif2b5<+>
- Bmal1: Bmal1<tm1Bra>/Bmal1<tm1Bra> PMID:16944268
- Ptpn11: Ptpn11<tm1.1Ics>/Ptpn11<+> PMID:25288766
- Hsf1: Hsf1<tm1.1(KOMP)Vlcg>/Hsf1<+>
- Nsun2: Nsun2<tm1a(EUCOMM)Wtsi>/Nsun2<tm1a(EUCOMM)Wtsi> PMID:24652767
- Pgr: Pgr<tm1Bwo>/Pgr<tm1Bwo> PMID:12438645
- Wdr53: Wdr53<em1(IMPC)J>/Wdr53<em1(IMPC)J>
- Syne3: Syne3<tm1b(KOMP)Wtsi>/Syne3<tm1b(KOMP)Wtsi>
- Bscl2: Bscl2<tm1.1Lchan>/Bscl2<tm1.1Lchan> PMID:22269949
- Ptp4a3: Ptp4a3<tm1.2Xhan>/Ptp4a3<tm1.2Xhan> PMID:23554722
- Duoxa2: Duoxa2<tm1b(KOMP)Wtsi>/Duoxa2<tm1b(KOMP)Wtsi>
- Tnni2: Tnni2<tm1.1(KOMP)Vlcg>/Tnni2<+>
- Npc1l1 (NPC1 like intracellular cholesterol transporter 1): Npc1l1<tm1Yaio>/Npc1l1<tm1Yaio> PMID:15671032
- Foxo6: Foxo6<tm1(KOMP)Vlcg>/Foxo6<tm1(KOMP)Vlcg> PMID:25944898
- Ppara: Ppara<tm1Gonz>/Ppara<tm1Gonz> PMID:16054078
- Mbd5: Mbd5<tm1.2Gxu>/Mbd5<tm1.2Gxu> PMID:23077600
- Dgkd: Dgkd<em1(IMPC)H>/Dgkd<+>
- Nacad: Nacad<tm1(KOMP)Wtsi>/Nacad<tm1(KOMP)Wtsi>
- Pank1 (pantothenate kinase 1): Pank1<tm1.1Suja>/Pank1<tm1.1Suja> PMID:20559429
- Lclat1: Lclat1<tm1Yugs>/Lclat1<tm1Yugs> PMID:20674860
- Atr: Atr<tm1b(KOMP)Wtsi>/Atr<+>
- AU021092: AU021092<tm1b(KOMP)Wtsi>/AU021092<tm1b(KOMP)Wtsi>
- Abcc8: Abcc8<tm1Jbry>/Abcc8<tm1Jbry> PMID:12035032; Abcc8<tm1.1Fmas>/Abcc8<tm1.1Fmas> PMID:23903354
- Bivm: Bivm<tm1b(KOMP)Wtsi>/Bivm<tm1b(KOMP)Wtsi>
- Epg5 (ectopic P-granules 5 autophagy tethering factor): Epg5<em1(IMPC)H>/Epg5<em1(IMPC)H>
- Camsap3: Camsap3<tm1a(EUCOMM)Wtsi>/Camsap3<tm1a(EUCOMM)Wtsi>
- Rab11fip5: Rab11fip5<tm1.1(KOMP)Vlcg>/Rab11fip5<tm1.1(KOMP)Vlcg>
- G6pc2: G6pc2<tm1Lex>/G6pc2<tm1Lex> PMID:17265032
- Zfp503: Zfp503<em1(IMPC)Mbp>/Zfp503<+>
- Pik3r2: Pik3r2<tm1Lca>/Pik3r2<tm1Lca> PMID:11752399
- Acadm: Acadm<tm1Uab>/Acadm<tm1Uab> PMID:16121256
- Or4m1: Or4m1<em1Tshu>/Or4m1<em1Tshu> PMID:31230984
- Tex2: Tex2<tm1.1(KOMP)Vlcg>/Tex2<+>
- Apoa2: Apoa2<tm1Bres>/Apoa2<tm1Bres> PMID:8962133
- Vgf: Vgf<tm1Srjs>/Vgf<tm1Srjs> PMID:10433265; Vgf<em1(IMPC)H>/Vgf<em1(IMPC)H>
- Cyth3: Cyth3<tm2a(KOMP)Wtsi>/Cyth3<tm2a(KOMP)Wtsi> PMID:30837656
- Rps6kl1: Rps6kl1<tm1.1(KOMP)Vlcg>/Rps6kl1<tm1.1(KOMP)Vlcg>
- Zdhhc4: Zdhhc4<em1Smoc>/Zdhhc4<em1Smoc> PMID:30605677
- Fgd5: Fgd5<em1(IMPC)Mbp>/Fgd5<+>
- Efna4: Efna4<tm1.1(KOMP)Vlcg>/Efna4<tm1.1(KOMP)Vlcg>
- Pdk4: Pdk4<tm1Rhar>/Pdk4<tm1Rhar> PMID:16606348
- Lcn2: Lcn2<tm1b(KOMP)Wtsi>/Lcn2<tm1b(KOMP)Wtsi>
- Gk: Gk<tm1Wjc>/Gk<+> PMID:19270708
- Clic5: Clic5<jbg>/Clic5<jbg> PMID:20357015
- Dguok: Dguok<tm1.1Anka>/Dguok<tm1.1Anka> PMID:31127938
- Tnip1 (TNFAIP3 interacting protein 1): Tnip1<tm1b(EUCOMM)Hmgu>/Tnip1<tm1b(EUCOMM)Hmgu>
- Nos3: Nos3<tm1Plh>/Nos3<tm1Plh> PMID:18206129
- Scube3: Scube3<m1Mhda>/Scube3<m1Mhda> PMID:27815347
- Clcn1: Clcn1<em1(IMPC)Mbp>/Clcn1<em1(IMPC)Mbp>
- Mark4: Mark4<Gt(XG191)Byg>/Mark4<Gt(XG191)Byg> PMID:22992738
- Pigc: Pigc<em1(IMPC)J>/Pigc<+>
- Ikbke: Ikbke<tm1Dgen>/Ikbke<tm1Dgen> PMID:21371440
- Chrm3: Chrm3<tm1Jwe>/Chrm3<tm1Jwe> PMID:15220195
- Fbxo30: Fbxo30<tm1b(KOMP)Wtsi>/Fbxo30<+>
- Faah: Faah<em1(IMPC)H>/Faah<em1(IMPC)H>
- Strn3 (striatin, calmodulin binding protein 3): Strn3<tm1b(KOMP)Wtsi>/Strn3<+>
- Itprid2: Itprid2<tm1Sawa>/Itprid2<tm1Sawa> PMID:19156225
- Tmem18: Tmem18<tm1b(EUCOMM)Wtsi>/Tmem18<tm1b(EUCOMM)Wtsi>
- Edn2: Edn2<tm1Ywa>/Edn2<tm1Ywa> PMID:23676500
- Tbc1d4: Tbc1d4<tm1Lex>/Tbc1d4<tm1Lex> PMID:23011063; Tbc1d4<tm1.2Arte>/Tbc1d4<tm1.2Arte> PMID:23078342
- Akr1b8: Akr1b8<tm1.1(KOMP)Vlcg>/Akr1b8<tm1.1(KOMP)Vlcg>
- Ywhab (tyrosine 3-monooxygenase/tryptophan 5-monooxygenase activation protein, beta polypeptide): Ywhab<tm1b(EUCOMM)Hmgu>/Ywhab<tm1b(EUCOMM)Hmgu>
- Vsig4: Vsig4<tm1b(EUCOMM)Hmgu>/Vsig4<tm1b(EUCOMM)Hmgu>; Vsig4<tm1b(EUCOMM)Hmgu>/Y
- Rin3: Rin3<tm1.1(KOMP)Vlcg>/Rin3<tm1.1(KOMP)Vlcg>
- Gnmt: Gnmt<tm1Ymac>/Gnmt<tm1Ymac> PMID:17937387
- Wwox: Wwox<tm1.1Mald>/Wwox<tm1.1Mald> PMID:19936220
- Gpr68: Gpr68<tm1Aha>/Gpr68<tm1Aha> PMID:22733973
- Atp5mk: Atp5mk<tm1b(EUCOMM)Wtsi>/Atp5mk<tm1b(EUCOMM)Wtsi>
- Apmap: Apmap<tm1.2Jgbs>/Apmap<tm1.2Jgbs> PMID:28559441
- Rmi1: Rmi1<Gt(pUHachi)0283Imeg>/Rmi1<+> PMID:20050919
- Pnpla7: Pnpla7<tm1.2Murm>/Pnpla7<tm1.2Murm> PMID:36719796
- Rad51ap1: Rad51ap1<tm1.1(KOMP)Vlcg>/Rad51ap1<tm1.1(KOMP)Vlcg>
- Dgat1: Dgat1<tm1Far>/Dgat1<tm1Far> PMID:16595853
- Zfp219: Zfp219<em1(IMPC)J>/Zfp219<em1(IMPC)J>
- Fabp3: Fabp3<tm1Jshr>/Fabp3<+> PMID:16249436; Fabp3<Gt(XE705)Byg>/Fabp3<Gt(XE705)Byg> PMID:21044951
- Adar: Adar<tm1b(EUCOMM)Wtsi>/Adar<+>
- Gys2: Gys2<tm1.1Arte>/Gys2<tm1.1Arte> PMID:23990365; Gys2<tm1a(KOMP)Wtsi>/Gys2<tm1a(KOMP)Wtsi>
- Gc: Gc<tm1.1(KOMP)Vlcg>/Gc<tm1.1(KOMP)Vlcg>
- Itga8: Itga8<tm1b(KOMP)Wtsi>/Itga8<+>
- Kcnh6: Kcnh6<em1Jkya>/Kcnh6<em1Jkya> PMID:30590050; Kcnh6<em2Jkya>/Kcnh6<em2Jkya> PMID:30590050
- Rpap3: Rpap3<em1(IMPC)Mbp>/Rpap3<+>
- Hif1an: Hif1an<tm1.2Rsjo>/Hif1an<tm1.2Rsjo> PMID:20399150
- Snrk: Snrk<tm1Hxu>/Snrk<tm1Hxu> PMID:29298809
- Mlxipl: Mlxipl<tm1Kuy>/Mlxipl<tm1Kuy> PMID:29669261
- Pitx3: Pitx3<tm1.1(KOMP)Vlcg>/Pitx3<tm1.1(KOMP)Vlcg>
- Slc5a2: Slc5a2<tm1Lex>/Slc5a2<tm1Lex> PMID:23149623
- Apoe: Apoe<tm1Unc>/Apoe<tm1Unc> PMID:11726538
- Sdha: Sdha<tm2b(KOMP)Wtsi>/Sdha<+>
- Ercc1: Ercc1<tm1Jhjh>/Ercc1<tm1Jhjh> PMID:17183314
- Hsf2bp: Hsf2bp<tm1a(EUCOMM)Hmgu>/Hsf2bp<tm1a(EUCOMM)Hmgu>
- Ghrhr: Ghrhr<lit>/Ghrhr<lit> PMID:15388648; Ghrhr<tm1.1(KOMP)Vlcg>/Ghrhr<tm1.1(KOMP)Vlcg>
- Mpv17: Mpv17<em1(IMPC)J>/Mpv17<em1(IMPC)J>
- Cenpo: Cenpo<tm1b(KOMP)Mbp>/Cenpo<+>
- Ncoa3: Ncoa3<tm1Jxu>/Ncoa3<tm1Jxu> PMID:18957541; Ncoa3<tm1Jxu>/Ncoa3<tm1Jxu> PMID:17349961
- Spp1: Spp1<tm1Blh>/Spp1<tm1Blh> PMID:17823662
- Adcy3: Adcy3<Jll>/Adcy3<+> PMID:25329148
- Ogt: Ogt<em1Dvaa>/Y PMID:38566589
- Pthlh: Pthlh<tm2Ack>/Pthlh<tm2Ack> PMID:19091948
- Bzw2: Bzw2<tm1b(KOMP)Mbp>/Bzw2<tm1b(KOMP)Mbp>
- Gt(ROSA)26Sor: Gt(ROSA)26Sor<tm1(Gphb5)Lmac>/Gt(ROSA)26Sor<+> PMID:15699348
- Fam217b: Fam217b<tm1.1(KOMP)Vlcg>/Fam217b<tm1.1(KOMP)Vlcg>
- Efr3b: Efr3b<em1(IMPC)Mbp>/Efr3b<em1(IMPC)Mbp>
- Sod2 (superoxide dismutase 2, mitochondrial): Sod2<tm1Cje>/Sod2<tm1Cje> PMID:11677043
- Sptssa: Sptssa<tm1b(KOMP)Wtsi>/Sptssa<+>
- Nampt: Nampt<Gt(RRT307)Byg>/Nampt<+> PMID:17983582
- Adora2b: Adora2b<tm1.1(KOMP)Vlcg>/Adora2b<tm1.1(KOMP)Vlcg>
- Cybc1: Cybc1<tm1a(KOMP)Wtsi>/Cybc1<tm1a(KOMP)Wtsi>
- Esr2: Esr2<tm1Unc>/Esr2<tm1Unc> PMID:19366879
- Ppp3ca (protein phosphatase 3, catalytic subunit, alpha isoform): Ppp3ca<tm1Jse>/Ppp3ca<tm1Jse> PMID:16735444
- Ucp2 (uncoupling protein 2 (mitochondrial, proton carrier)): Ucp2<tm1Rcq>/Ucp2<tm1Rcq> PMID:17395745
- Atp13a3: Atp13a3<em1(IMPC)J>/Atp13a3<em1(IMPC)J>
- epi: epi/? PMID:4782672
- Mstn: Mstn<lean>/Mstn<lean> PMID:19208906
- Tnf: Tnf<tm1Gkl>/Tnf<tm1Gkl> PMID:9287059
- Ap1m2: Ap1m2<tm1.1Ohno>/Ap1m2<tm1.1Ohno> PMID:23684748
- Acot11: Acot11<tm1Deco>/Acot11<tm1Deco> PMID:22427358
- Snx15: Snx15<tm1.1(KOMP)Vlcg>/Snx15<tm1.1(KOMP)Vlcg>
- Izumo1r: Izumo1r<tm2a(KOMP)Wtsi>/Izumo1r<tm2a(KOMP)Wtsi>
- Pnpla8: Pnpla8<tm1Rigr>/Pnpla8<tm1Rigr> PMID:36719796
- Osm: Osm<tm1b(KOMP)Wtsi>/Osm<tm1b(KOMP)Wtsi>
- Tars3: Tars3<em1Smoc>/Tars3<em1Smoc> PMID:37059185
- Gimap6: Gimap6<tm1b(KOMP)Wtsi>/Gimap6<tm1b(KOMP)Wtsi>
- Sptssb: Sptssb<tm1b(KOMP)Mbp>/Sptssb<tm1b(KOMP)Mbp>
- Jund: Jund<tm1Mya>/Jund<tm1Mya> PMID:24411941
- Dnmt3a (DNA methyltransferase 3A): Dnmt3a<tm1b(KOMP)Wtsi>/Dnmt3a<+>
- Pou3f3: Pou3f3<urehr2>/Pou3f3<urehr2> PMID:17264314
- Cnot3: Cnot3<tm1.1Tya>/Cnot3<+> PMID:21897366
- Mlx: Mlx<tm1.1(KOMP)Vlcg>/Mlx<tm1.1(KOMP)Vlcg>
- Dhx30: Dhx30<tm1.1(KOMP)Vlcg>/Dhx30<+>
- C1qa: C1qa<tm1b(EUCOMM)Wtsi>/C1qa<tm1b(EUCOMM)Wtsi>
- Polg: Polg<tm1Jiha>/Polg<tm1Jiha> PMID:23418460
- Phpt1: Phpt1<tm1.1Eys>/Phpt1<tm1.1Eys> PMID:29440278
- Bach2: Bach2<tm1b(EUCOMM)Wtsi>/Bach2<tm1b(EUCOMM)Wtsi>
- Wdr13 (WD repeat domain 13): Wdr13<tm1Kuma>/Y PMID:22715406
- Clstn3: Clstn3<tm1b(EUCOMM)Hmgu>/Clstn3<tm1b(EUCOMM)Hmgu> PMID:32382066
- Or12d17 (olfactory receptor family 12 subfamily D member 17): Or12d17<em1Cya>/Or12d17<em1Cya> PMID:35108512
- Tfap4: Tfap4<tm1.1(KOMP)Vlcg>/Tfap4<tm1.1(KOMP)Vlcg>
- Gcgr: Gcgr<tm1Jcp>/Gcgr<tm1Jcp> PMID:21853126; Gcgr<tm1Mjch>/Gcgr<tm1Mjch> PMID:12552113
- U2surp (U2 snRNP-associated SURP domain containing): U2surp<em1(IMPC)J>/U2surp<+>
- Ipo11 (importin 11): Ipo11<tm1.1(KOMP)Vlcg>/Ipo11<+>
- Whrn: Whrn<wi>/Whrn<wi> PMID:5538400
- Cdk5rap1: Cdk5rap1<tm1.2Tomik>/Cdk5rap1<tm1.2Tomik> PMID:25738458
- Myo7b: Myo7b<tm1b(EUCOMM)Hmgu>/Myo7b<tm1b(EUCOMM)Hmgu>
- Cdc20: Cdc20<tm1.1(KOMP)Vlcg>/Cdc20<+>
- Ferry3: D6Wsu163e<tm1b(EUCOMM)Wtsi>/D6Wsu163e<tm1b(EUCOMM)Wtsi>
- Golt1a: Golt1a<tm1b(KOMP)Wtsi>/Golt1a<tm1b(KOMP)Wtsi>
- Cacna2d3: Cacna2d3<tm1b(KOMP)Wtsi>/Cacna2d3<+>
- Pdyn (prodynorphin): Pdyn<tm1(cre)Czer>/Pdyn<tm1(cre)Czer> PMID:17456788
- E2f1: E2f1<tm1Njd>/E2f1<tm1Njd> PMID:15124020
- Igf1 (insulin-like growth factor 1): Igf1<tm2Ts>/Igf1<tm2Ts> PMID:8958230; Igf1<tm1.1Dlr>/Igf1<tm1.1Dlr> PMID:10537147
- Rnf10: Rnf10<tm1b(KOMP)Wtsi>/Rnf10<tm1b(KOMP)Wtsi>
- Ctsa: Ctsa<tm2b(EUCOMM)Hmgu>/Ctsa<tm2b(EUCOMM)Hmgu>
- Umod: Umod<Urehd1>/Umod<+> PMID:17264314
- Slc6a8: Slc6a8<tm1e(KOMP)Wtsi>/Y PMID:30013483
- Ppargc1a: Ppargc1a<tm1Aztc>/Ppargc1a<tm1Aztc>
- Ttll10: Ttll10<em1(IMPC)J>/Ttll10<em1(IMPC)J>
- nma: nma/nma PMID:11003693
- Prkab2: Prkab2<Gt(AL0483)Wtsi>/Prkab2<Gt(AL0483)Wtsi> PMID:22586267
- Enpp5: Enpp5<tm1b(KOMP)Mbp>/Enpp5<tm1b(KOMP)Mbp>
- Stx19 (syntaxin 19): Stx19<tm1.1(KOMP)Vlcg>/Stx19<tm1.1(KOMP)Vlcg>
- Gnas: Gnas<tm1Kel>/Gnas<+> PMID:15273686; Gnas<tm1Lsw>/Gnas<+> PMID:11274197
- Sstr5: Sstr5<tm1Hawi>/Sstr5<tm1Hawi> PMID:12511609
- Clcn3: Clcn3<tm1Lamb>/Clcn3<tm1Lamb> PMID:12470859
- Mirc54: Mirc54<tm1.1Syu>/Mirc54<tm1.1Syu> PMID:34527673
- Klf16: Klf16<em1(IMPC)J>/Klf16<+>
- Bud23: Bud23<em2(IMPC)H>/Bud23<+>
- Med11: Med11<tm1.1(KOMP)Vlcg>/Med11<+>
- Setd5: Setd5<tm1a(EUCOMM)Wtsi>/Setd5<+>
- Macrod2: Macrod2<tm1.1(KOMP)Vlcg>/Macrod2<+>
- Vezt: Vezt<tm1b(EUCOMM)Hmgu>/Vezt<+>
- Faf1: Faf1<em1(IMPC)H>/Faf1<em1(IMPC)H>
- Col1a1: Col1a1<tm1(tetO-Lin28a)Gqda>/Col1a1<+> PMID:20512147
- Rasa3: Rasa3<tm1b(KOMP)J>/Rasa3<+>
- Acsl5: Acsl5<tm1.1(KOMP)Vlcg>/Acsl5<tm1.1(KOMP)Vlcg>
- Mapk14 (mitogen-activated protein kinase 14): Mapk14<tm1.1Dvb>/Mapk14<+> PMID:19619499
- Igf2bp2: Igf2bp2<tm1Mini>/Igf2bp2<tm1Mini> PMID:25863250
- Retreg3: Retreg3<tm2b(EUCOMM)Wtsi>/Retreg3<tm2b(EUCOMM)Wtsi>
- Tent5a: Tent5a<em1(IMPC)Ccpcz>/Tent5a<em1(IMPC)Ccpcz>
- Mrm3: Mrm3<tm1.1(KOMP)Vlcg>/Mrm3<+>
- Stx18: Stx18<tm2b(KOMP)Wtsi>/Stx18<+>
- Cebpa: Cebpa<tm1Timc>/Cebpa<tm1Timc> PMID:20516642
- Svep1: Svep1<tm1b(EUCOMM)Hmgu>/Svep1<+>
- Irs1: Irs1<Sml>/Irs1<Sml> PMID:20032200
- Tex101: Tex101<tm1b(KOMP)Wtsi>/Tex101<tm1b(KOMP)Wtsi>
- Nek11: Nek11<tm1b(KOMP)Wtsi>/Nek11<tm1b(KOMP)Wtsi>
- Nr2c2: Nr2c2<tm1Amj>/Nr2c2<tm1Amj> PMID:20864514
- Dbh: Dbh<tm1Rpa>/Dbh<tm1Rpa> PMID:12959968
- C1qtnf7: C1qtnf7<tm1(KOMP)Vlcg>/C1qtnf7<tm1(KOMP)Vlcg> PMID:28223291
- Nudcd3 (NudC domain containing 3): Nudcd3<em1(IMPC)Wtsi>/Nudcd3<em1(IMPC)Wtsi>
- Agl: Agl<tm1Geno>/Agl<tm1Geno> PMID:25092169; Agl<tm1b(EUCOMM)Wtsi>/Agl<tm1b(EUCOMM)Wtsi>
- Cimip6: Cimip6<tm1b(KOMP)Wtsi>/Cimip6<tm1b(KOMP)Wtsi>
- Sptb: Sptb<ja>/Sptb<ja> PMID:9373273
- Dennd5b: Dennd5b<em1(IMPC)Tcp>/Dennd5b<em1(IMPC)Tcp>
- Gsk3b: Gsk3b<tm1Jrw>/Gsk3b<+> PMID:18288891
- Runx3: Runx3<tm1Yito>/Runx3<tm1Yito> PMID:11955451
- Rims2: Rims2<tm1Sse>/Rims2<tm1Sse> PMID:20674857
- Atf4: Atf4<tm1Tow>/Atf4<tm1Tow> PMID:19726872
- Brd2: Brd2<Gt(RRT234)Byg>/Brd2<+> PMID:19883376
- Rasa1: Rasa1<tm1b(EUCOMM)Hmgu>/Rasa1<+>
- Elmod1: Elmod1<tm1a(EUCOMM)Hmgu>/Elmod1<tm1a(EUCOMM)Hmgu>
- Abhd11: Abhd11<tm1Esco>/Abhd11<tm1Esco> PMID:32579589
- Vcpkmt (valosin containing protein lysine (K) methyltransferase): Vcpkmt<tm1.1(KOMP)Vlcg>/Vcpkmt<tm1.1(KOMP)Vlcg>
- Sms: Sms<tm1a(EUCOMM)Wtsi>/Y
- Tcf7l2: Tcf7l2<em1Nobr>/Tcf7l2<+> PMID:21673050; Tcf7l2<em2Nobr>/Tcf7l2<+> PMID:21673050
- Irgm1: Irgm1<em1(IMPC)Wtsi>/Irgm1<em1(IMPC)Wtsi>
- Retn (resistin): Retn<tm1Laz>/Retn<tm1Laz> PMID:14976316
- Clpp: Clpp<tm1a(EUCOMM)Wtsi>/Clpp<tm1a(EUCOMM)Wtsi>
- Abcc5: Abcc5<em1(IMPC)H>/Abcc5<em1(IMPC)H>
- Zfp595: Zfp595<tm1b(KOMP)Wtsi>/Zfp595<tm1b(KOMP)Wtsi>
- Dcun1d3: Dcun1d3<em1(IMPC)Wtsi>/Dcun1d3<em1(IMPC)Wtsi>
- Ocstamp: Ocstamp<tm2b(KOMP)Wtsi>/Ocstamp<tm2b(KOMP)Wtsi>
- Mapk13: Mapk13<tm2.1Lex>/Mapk13<tm2.1Lex> PMID:19135240
- Nfe2l1: Nfe2l1<tm1.1Mym>/Nfe2l1<+> PMID:25041126
- Ppp5c: Ppp5c<tm1a(EUCOMM)Wtsi>/Ppp5c<tm1a(EUCOMM)Wtsi>
- Senp2: Senp2<Gt(OST66117)Lex>/Senp2<+>
- Fbxo10: Fbxo10<tm1b(KOMP)Wtsi>/Fbxo10<tm1b(KOMP)Wtsi>
- Agpat1: Agpat1<tm1.1(KOMP)Vlcg>/Agpat1<+>; Agpat1<tm1Garg>/Agpat1<tm1Garg> PMID:28973305
- Vax1: Vax1<tm1b(KOMP)Mbp>/Vax1<+>
- Slc5a1: Slc5a1<tm1.1Koep>/Slc5a1<tm1.1Koep> PMID:22124465
- Akt2: Akt2<tm1.1Mbb>/Akt2<tm1.1Mbb> PMID:19883618
- Epb41l4a: Epb41l4a<tm1b(KOMP)Mbp>/Epb41l4a<tm1b(KOMP)Mbp>
- Pik3r1: Pik3r1<tm1Tka>/Pik3r1<tm1Tka> PMID:9988280
- Sertad2: Sertad2<Gt(OST98734)Lex>/Sertad2<Gt(OST98734)Lex> PMID:23291629
- Sqstm1: Sqstm1<tm1a(KOMP)Wtsi>/Sqstm1<tm1a(KOMP)Wtsi>
- Tmt1b: Tmt1b<tm1.1(KOMP)Vlcg>/Tmt1b<tm1.1(KOMP)Vlcg>
- Tbc1d1: Tbc1d1<Nobq1-SJL/NBom>/Tbc1d1<Nobq1-SJL/NBom> PMID:18931681
- Adra2a: Adra2a<m1Btlr>/Adra2a<m1Btlr>; Adra2a<m2Btlr>/Adra2a<m2Btlr>
- Cpt1a (carnitine palmitoyltransferase 1a, liver): Cpt1a<tm1Pwo>/Cpt1a<+> PMID:16169268
- Cd300e: Cd300e<tm1.1(KOMP)Vlcg>/Cd300e<tm1.1(KOMP)Vlcg>
- Decr1: Decr1<tm1Jkh>/Decr1<tm1Jkh> PMID:19578400
- C3: C3<tm1Hrc>/C3<tm1Hrc> PMID:10593909
- Smc5: Smc5<tm1b(KOMP)Wtsi>/Smc5<+>
- Krt80 (keratin 80): Krt80<em1(IMPC)J>/Krt80<em1(IMPC)J>
- Slc46a1: Slc46a1<tm1b(KOMP)Mbp>/Slc46a1<+>
- Ydjc: Ydjc<tm1.1(KOMP)Vlcg>/Ydjc<tm1.1(KOMP)Vlcg>
- Txnip: Txnip<tm1Jjy>/Txnip<tm1Jjy> PMID:16254043; Txnip<tm1.1Rlee>/Txnip<tm1.1Rlee> PMID:17916779
- Ap4e1 (adaptor-related protein complex AP-4, epsilon 1): Ap4e1<tm1b(KOMP)Wtsi>/Ap4e1<tm1b(KOMP)Wtsi>; Ap4e1<em1(IMPC)J>/Ap4e1<+>
- Xaf1: Xaf1<em1Gaod>/Xaf1<em1Gaod> PMID:37384528
- Rnf213: Rnf213<tm1.1Akoi>/Rnf213<tm1.1Akoi> PMID:23410753
- Trim56: Trim56<tm1a(EUCOMM)Wtsi>/Trim56<tm1a(EUCOMM)Wtsi>
- Bcs1l: Bcs1l<tm1.1Levp>/Bcs1l<tm1.1Levp> PMID:28424480
- Irs4: Irs4<tm1Lhd>/Y PMID:10644546
- Mapk8: Mapk8<tm1Wag>/Mapk8<tm1Wag> PMID:12447443
- Pcsk2: Pcsk2<tm1Dfs>/Pcsk2<tm1Dfs> PMID:9192619; Pcsk2<em1(IMPC)H>/Pcsk2<em1(IMPC)H>
- P2rx2: P2rx2<em1(IMPC)H>/P2rx2<em1(IMPC)H>
- Exoc6b: Exoc6b<em1(IMPC)Hmgu>/Exoc6b<+>
- Cd36: Cd36<tm1Mfe>/Cd36<tm1Mfe> PMID:25596128
- Slc13a5: Slc13a5<tm1.2Helf>/Slc13a5<tm1.2Helf> PMID:21803289
- Abcb4: Abcb4<em1(IMPC)H>/Abcb4<em1(IMPC)H>
- Ppp1r3b: Ppp1r3b<tm1.1Arte>/Ppp1r3b<tm1.1Arte> PMID:19275933
- Wfs1: Wfs1<tm1Koks>/Wfs1<tm1Koks> PMID:21031341
- Sytl4 (synaptotagmin-like 4): Sytl4<tm1Tiz>/Sytl4<tm1Tiz> PMID:16216924
- Gsk3a: Gsk3a<tm1a(EUCOMM)Wtsi>/Gsk3a<tm1a(EUCOMM)Wtsi>
- H6pd: H6pd<tm1Pmst>/H6pd<tm1Pmst> PMID:21106871
- Lpcat3: Lpcat3<tm1a(EUCOMM)Wtsi>/Lpcat3<tm1a(EUCOMM)Wtsi> PMID:25806685
- Cacna1s: Cacna1s<tm1.1(KOMP)Vlcg>/Cacna1s<+>
- Slc29a3: Slc29a3<em1(IMPC)Wtsi>/Slc29a3<em1(IMPC)Wtsi>
- Nemf: Nemf<tm1b(EUCOMM)Hmgu>/Nemf<+>
- Sorbs2: Sorbs2<tm1.1(KOMP)Mbp>/Sorbs2<tm1.1(KOMP)Mbp>
- skimp: skimp/skimp PMID:12152619
- Nt5dc1: Nt5dc1<em1(IMPC)J>/Nt5dc1<em1(IMPC)J>
- Ucp3: Ucp3<tm1Rei>/Ucp3<tm1Rei> PMID:10748195
- Pcsk1: Pcsk1<em2Irli>/Pcsk1<em2Irli> PMID:35245347
- Ghrl: Ghrl<tm1Mko>/Ghrl<tm1Mko> PMID:17130496
- Nfe2l2: Nfe2l2<em1(IMPC)Ccpcz>/Nfe2l2<em1(IMPC)Ccpcz>
- Mrps25: Mrps25<tm1.1(KOMP)Vlcg>/Mrps25<+>
- Zfp961: Zfp961<tm1.1(KOMP)Mbp>/Zfp961<tm1.1(KOMP)Mbp>
- Eif4g2: Eif4g2<tm1b(KOMP)Wtsi>/Eif4g2<+>
- Fastkd5: Fastkd5<em1(IMPC)J>/Fastkd5<em1(IMPC)J>
- Nr1h4: Nr1h4<tm1.1Mbj>/Nr1h4<tm1.1Mbj> PMID:23700488
- Cbx6: Cbx6<tm1a(EUCOMM)Wtsi>/Cbx6<tm1a(EUCOMM)Wtsi>
- Il10rb: Il10rb<tm1a(KOMP)Wtsi>/Il10rb<tm1a(KOMP)Wtsi>
- Hadhb: Hadhb<m1Ytc>/Hadhb<m1Ytc> PMID:17116638
- Tnik (TRAF2 and NCK interacting kinase): Tnik<tm1Teya>/Tnik<tm1Teya> PMID:27562646
- Nrn1l: Nrn1l<tm1.1(KOMP)Vlcg>/Nrn1l<tm1.1(KOMP)Vlcg>
- Oasl2: Oasl2<tm1a(EUCOMM)Wtsi>/Oasl2<tm1a(EUCOMM)Wtsi>
- Ccdc57: Ccdc57<tm1a(EUCOMM)Wtsi>/Ccdc57<+>
- Akap9: Akap9<tm1a(KOMP)Wtsi>/Akap9<+> PMID:24652767
- Kcnip1: Kcnip1<em1(IMPC)H>/Kcnip1<em1(IMPC)H>
- Rapgef3: Rapgef3<tm1.1Chen>/Rapgef3<tm1.1Chen> PMID:23263987
- Lep: Lep<ob>/Lep<ob> PMID:17068142
- Gbe1: Gbe1<tm1Hoa>/Gbe1<tm1Hoa> PMID:21856731
- Zmpste24: Zmpste24<tm1Sgy>/Zmpste24<tm1Sgy> PMID:12235369
- Cdh23: Cdh23<tm2b(EUCOMM)Wtsi>/Cdh23<tm2b(EUCOMM)Wtsi>
- Parvb: Parvb<tm1a(EUCOMM)Wtsi>/Parvb<tm1a(EUCOMM)Wtsi>
- Usp15: Usp15<tm1b(EUCOMM)Wtsi>/Usp15<tm1b(EUCOMM)Wtsi>
- Cbx5: Cbx5<tm1a(EUCOMM)Wtsi>/Cbx5<tm1a(EUCOMM)Wtsi>
- Ift88: Ift88<Tg737Rpw>/Ift88<Tg737Rpw> PMID:15580285
- Sphkap: Sphkap<tm1.1Nina>/Sphkap<tm1.1Nina> PMID:28396589
- Pnpla2 (patatin-like phospholipase domain containing 2): Pnpla2<tm1Rze>/Pnpla2<tm1Rze> PMID:16675698
- Pus7: Pus7<em1(IMPC)J>/Pus7<+>
- Mirc36: Mirc36<tm1.1Jcav>/Mirc36<+> PMID:25124681
- Pfdn6: Pfdn6<tm1.1(KOMP)Vlcg>/Pfdn6<+>
- Vsig8: Vsig8<tm1.1(KOMP)Mbp>/Vsig8<tm1.1(KOMP)Mbp>
- Sik1: Sik1<tm1.2Berd>/Sik1<tm1.2Berd> PMID:26844205
- Magel2: Magel2<tm1.1Mus>/Magel2<+> PMID:20876615
- Slc38a3: Slc38a3<m1Ingm>/Slc38a3<m1Ingm> PMID:26490457

Further genes annotated to more specific terms (233):
4930563E22Rik Abcc9 Abcg1 Abhd16a Acadl Acads Acadvl Acss1 Actb Adcyap1 Adgra1 Akr1d1 Alg2 Alkbh7 anx Ap1s2 Aqp7 Arf2 Arid1b Arpc5l Arv1 Arx Atp8a2 Atrip Avpr2
Bag3 Baz2a Bhlhe40 Bub1b C1qtnf5 cab Cacna1b Camk1 Cast Ccdc88b Ccl25 Cebpb Ces1g Chp2 Cimip7 Cldn12 Cldn13 Clu Cluh Clvs1 Coq8b Cpe Creb3 Creg2 Crtc2
Cry1 Cxcl9 Cyb5r3 Defb20 Derl2 Dgat2 Dlgap4 Dnajb9 Dsc3 Egfem1 Ehf Eif2s1 Eif4ebp1 Elmo1 Emc10 Eml1 Entpd5 Epm2a Evi5 Exoc3 Fabp4 Fah Fbp1 Fbxo2 Fgf23
Fgfr2 Fhip1b Foxa1 Foxa3 Fstl1 Gabra2 Gena397 Gga1 Gga2 Gga3 Gh Ghrh Gkn2 Gls2 Gpc3 Gpc4 Gramd1c Gtpbp10 H13 Hacd2 Hadha Hc Hecw1 Hells Helz2
Hibadh Hltf Hmgb1 Hoxc12 Htr7 Hyal6 Impact Inhba Inppl1 Irf8 Irx3 Jade2 Jak1 Jam3 Jmjd4 Jup Kcnb1 Kcnj11 Kif21a Klhl32 Lpin2 Macir Map3k1 Mapk15 Mark2
Mark3 Mars2 Masp1 Mc2r Men1 Mep1a Mettl15 Mgat2 Mir184 Mirc13 Mkrn3 Mon1a Mpz Msi2 Myo5b Nadk2 Ncoa1 Ndrg1 Nfatc4 Nlrp1a Nobox Nrxn1 Nt5dc3 Oxct1 P2ry14
Paox Patl1 Phip Phox2a Pitpna Pkd2l2 Pkn1 Pkn3 Plac9 Plpp7 Poc1a Pou2af3 Ppard Ppm1a Pptc7 Prag1 Prkaa2 Prkab1 Ptf1a Pygl Qsox1 Rab39b Rapgef4 Rbm6 Rbp1
Rexo2 Rfx7 Rgs2 Rnps1 Rraga Rras Rrp8 Sbf1 Scamp2 Scg5 Sec31a Setd4 Sfxn5 Sgk3 Slc17a9 Slc22a5 Slc24a5 Slc25a13 Slc37a4 Slc43a2 Slc52a3 Slc6a6 Socs7 Sox17 Sp5
Spata7 Spock1 Spry4 Srp9 St3gal5 Stox2 Suco Tafa2 Tbx19 Tcerg1l Tenm4 Tiparp Tmem260 Tmem79 Tmtc4 Tnfaip3 Traf3 Traj18 Trim39 Trim55 Trps1 Tspan13 Tubb4a Tulp3 Twist2
Ubr1 Vegfb Vipr1 Vti1a Wdtc1 Wwp1 Zbtb20 Zbtb22

Identifier: MP:0005560
Synonyms: reduced circulating glucose level
Parent terms: is a abnormal circulating glucose level
Child terms with annotated genes: hypoglycemia (111); decreased fasting circulating glucose level (195)
